# SW620

Organism: Homo sapiens
Source: Enrichr library NCI-60 Cancer Cell Lines
Set type: genes highly expressed in a cancer cell line relative to other lines
Resource: http://biogps.org/downloads/

Genes (315):
C11ORF48, CNOT9, PRRG3, OR1F1, MAPRE1, SPTBN5, HSPD1, HSPA14, SPIN2A, DNPH1, CDKAL1, STAT2, ETNK1, ABI2, DHX9, CDHR5, ZBTB44, LHX6, PDCD1, C6orf15, L1TD1, U2AF2, CLDN5, SLC38A1, TOX3,
XRCC5, MGAT3, BIK, TIA1, HNF4A, NRF1, CFAP74, EIF1AX, HUS1, CDS1, NUP160, ATP5MG, C2CD5, NR2C2, KRTAP1-1, SRSF7, CTSZ, REPIN1, CCT2, MRPL58, CIAO2B, DNAJC4, GRIK2, FKBP6, DDX52,
SEC14L5, PFAS, ADGRE2, PHIP, MAX, STK38L, LAS1L, ZNRD2, HSPA12A, SNTB2, DYRK1A, TIMM8A, CACNG1, SLC25A14, FGF3, TXLNG, OPRL1, ZW10, EMX1, IPO5, HEATR1, CACFD1, ZNF202, HAUS7, ZZEF1,
KCTD17, GMDS, ITPR2, CUL3, TRMU, PRKAA2, RAB20, WDR55, HOXC5, MYH7, SHLD2, LOC100288413, TMEM208, GSS, THAP11, NDUFA9, FASLG, SCN5A, INTS13, PDZD8, TUBGCP3, FETUB, UBE4A, DCLRE1C, HLA-DQB1,
VIL1, TCL6, MSH2, ZXDC, MANEA, CSTF2T, CENPN, PNMA3, ATMIN, PNN, MSRB1, YY1, STK4, KIZ, CD36, GAD1, TERF2, AAR2, CPNE6, RNF126P1, MAIP1, API5, SLC7A6, MPHOSPH6, DTX3,
ADAMTS12, KCNK10, HIF3A, BMP7, IFT46, TNS3, THYN1, RUNX1-IT1, PPP5C, SORL1, NOP56, PCNA, PCMTD2, KMT2A, TAF1A, MAPK13, APBB2, TMEM126B, SRSF10, HCG26, PGAP2, PROX1, ITGAE, COG2, DHODH,
FLT1, SFMBT1, SGTA, CALCA, DGKG, NUDT21, REL, NCBP3, RUNX1, KRAS, ELAC2, EDC4, TRAF5, NFATC3, RAB6A, PPP1R2, CLCN2, ASF1A, GRIN1, NOX1, PTPRE, PPP2R1B, NUS1P3, TRIM17, HDAC4,
KRT19P2, ARG2, KANSL2, APEX2, FUBP1, CHCHD7, RNF128, RRP8, NCAPD3, DKC1, AK2, TFAM, BPIFA1, SRSF1, CACNB1, LIPC, BIN3-IT1, ACD, LOC729991, MED21, SYT1, MRPL16, E2F4, TIMM13, GALNT7,
CHEK1, PCBD1, MYT1, INE1, POLD3, FZD10, GEMIN4, FGGY, CBFB, FASTKD5, EIF3J, KIF20B, CFAP20, BICD1, LOC100292959, NAE1, NUP98, HUNK, POLA1, N4BP1, MYRIP, ESR2, CDH15, ATP6V1D, VRTN,
SFRP5, MDN1, ST18, PLEKHB1, FCN2, NOL8, ACTA2, NOP2, CXCR3, BRCC3, DLG3, SRSF3, B3GAT1, PDIA2, EPHB2, GLS2, CDC42BPA, OR2F1, CDHR1, HMGB3P1, CMC2, BCLAF1, FUT4, OTOR, DEFA5,
TP53TG5, NET1, MPDU1, HMGB3, NUP88, HOXB6, NIP7, NFRKB, IDE, PRP4K, CADPS2, ACSM1, MYO15B, ZNF589, SF3B3, RIN3, GNB1L, TASP1, RRM1, THAP12, MED13, TRA2B, GLB1L2, TSR1, HAP1,
RHEB, MAP3K7, CRYBB2, DLAT, RANBP10, TIAM2, SNX11, GORASP2, TBX5, CTAGE9, MAP4K5, CSTF2, PLAGL2, ARHGEF4, FOXA2, EPHB3, MON1B, CKLF, PRDM10, RPS3A, TPI1, GFOD2, NYX, PROM1, SKAP1,
DDX28, RBM14, CSNK2A2, MRM3, LINC00216, LANCL2, ADK, CELA3B, APOO, EIF4EBP2, PCCA, INHBB, NFX1, KARS1, PPAT
